# beta-D-galactose catabolic process via UDP-galactose, Leloir pathway

Organism: Homo sapiens
Source: Gene Ontology annotations
Aspect: biological process
Evidence codes: IBA biological aspect of ancestor; IDA direct assay; IEA electronic annotation; IMP mutant phenotype; TAS traceable author statement

The chemical reactions and pathways resulting in the breakdown of beta-D-galactose, via the intermediate UDP-galactose.

Genes annotated directly (5):
- GALE (UDP-galactose-4-epimerase): involved in, IBA; IEA
- GALK1 (galactokinase 1): involved in, TAS; IEA
- GALM (galactose mutarotase): acts upstream of or within, IMP PMID:30451973 | involved in, IDA PMID:30451973; TAS; IBA
- GALT (galactose-1-phosphate uridylyltransferase): involved in, TAS; IBA
- PGM1 (phosphoglucomutase 1): involved in, IMP PMID:30982613

Identifier: GO:0033499
Synonyms: galactose breakdown via UDP-galactose; galactose catabolism via UDP-galactose; galactose degradation via UDP-galactose; Leloir Pathway
Parent terms: is a galactose catabolic process; is a organophosphate metabolic process; is a carbohydrate derivative metabolic process
